Organism: Danio rerio
Source: Gene Ontology annotations
Aspect: molecular function
Evidence codes: ISS sequence or structural similarity

Genes annotated directly (1):
- slc25a35 (solute carrier family 25 member 35): enables, ISS

GO term: phosphoenolpyruvate transmembrane transporter activity
Enables the transfer of a phosphoenolpyruvate from one side of a membrane to the other.
Identifier: GO:0089721
Parent terms: is a monocarboxylic acid transmembrane transporter activity; is a organophosphate ester transmembrane transporter activity
